PMC7471622-mmc5.xlsx-down With Age Toddler adult-Unnamed 7
Homo sapiens, Enrichr library Rummagene signatures

Study: PMC7471622
Set type: gene sets mined from supplementary tables of open-access papers
Resource: https://rummagene.com/

Labelled down (39):
- ACTA2 (actin alpha 2, smooth muscle)
- CAPG (capping actin protein, gelsolin like)
- CDH11 (cadherin 11)
- COL12A1 (collagen type XII alpha 1 chain)
- COL16A1 (collagen type XVI alpha 1 chain)
- COL1A2 (collagen type I alpha 2 chain)
- COL5A1 (collagen type V alpha 1 chain)
- COL7A1 (collagen type VII alpha 1 chain)
- CXCL1 (C-X-C motif chemokine ligand 1)
- CXCL2 (C-X-C motif chemokine ligand 2)
- CXCL3 (C-X-C motif chemokine ligand 3)
- DCN (decorin)
- EMP3 (epithelial membrane protein 3 (MAM blood group))
- FAP (fibroblast activation protein alpha)
- FBN1 (fibrillin 1)
- FLNA (filamin A)
- GJA1 (gap junction protein alpha 1)
- ITGA2 (integrin subunit alpha 2)
- ITGA5 (integrin subunit alpha 5)
- ITGB5 (integrin subunit beta 5)
- LAMC2 (laminin subunit gamma 2)
- LGALS1 (galectin 1)
- LUM (lumican)
- MMP14 (matrix metallopeptidase 14)
- MMP2 (matrix metallopeptidase 2)
- NOTCH2 (notch receptor 2)
- PLOD1 (procollagen-lysine,2-oxoglutarate 5-dioxygenase 1)
- PMP22 (peripheral myelin protein 22)
- PPIB (peptidylprolyl isomerase B)
- RHOB (ras homolog family member B)
- SGCB (sarcoglycan beta)
- SPARC (secreted protein acidic and cysteine rich)
- TAGLN (transgelin)
- TGFBI (transforming growth factor beta induced)
- THBS2 (thrombospondin 2)
- THY1 (Thy-1 cell surface antigen)
- TNC (tenascin C)
- TNFAIP3 (TNF alpha induced protein 3)
- WNT5A (Wnt family member 5A)
